Dorsal Excitatory Neuron 12, spinal cord
Homo sapiens, Human Reference Atlas ASCT+B tables

Located in: lumbar spinal cord dorsal horn
Organ: spinal cord
References: https://doi.org/10.1016/j.neuron.2023.01.007

Gene markers (3):
CALCB, NMU, SOX5
